Organism: Homo sapiens
Source: Harmonizome dataset ChEA Transcription Factor Targets
Set type: transcription factor
Association: target gene-transcription factor associations from low-throughput or high-throughput transcription factor functional studies
Measurement: association by data aggregation

Genes (52):
- ACCS (1-aminocyclopropane-1-carboxylate synthase homolog (inactive))
- AP1S2 (adaptor related protein complex 1 subunit sigma 2)
- BTN2A2 (butyrophilin subfamily 2 member A2)
- C4A (complement C4A (Chido/Rodgers blood group))
- CACYBP (calcyclin binding protein)
- CALML3 (calmodulin like 3)
- CEP63 (centrosomal protein 63)
- CNOT7 (CCR4-NOT transcription complex subunit 7)
- COG5 (component of oligomeric golgi complex 5)
- DLX6 (distal-less homeobox 6)
- DVL2 (dishevelled segment polarity protein 2)
- ECSIT (ECSIT signaling integrator)
- ENO1 (enolase 1)
- FIS1 (fission, mitochondrial 1)
- FOS (Fos proto-oncogene, AP-1 transcription factor subunit)
- GORASP1 (golgi reassembly stacking protein 1)
- GTPBP3 (GTP binding protein 3, mitochondrial)
- IGHA1 (immunoglobulin heavy constant alpha 1)
- IQCH (IQ motif containing H)
- KDM3A (lysine demethylase 3A)
- KIR2DL3 (killer cell immunoglobulin like receptor, two Ig domains and long cytoplasmic tail 3)
- KIR2DS4 (killer cell immunoglobulin like receptor, two Ig domains and short cytoplasmic tail 4 (gene/pseudogene))
- KIR3DL1 (killer cell immunoglobulin like receptor, three Ig domains and long cytoplasmic tail 1)
- KMT2E (lysine methyltransferase 2E (inactive))
- KRT14 (keratin 14)
- KRTAP5-9 (keratin associated protein 5-9)
- LRTOMT (leucine rich transmembrane and O-methyltransferase domain containing)
- MARCO (macrophage receptor with collagenous structure)
- MAT2A (methionine adenosyltransferase 2A)
- MRPL47 (mitochondrial ribosomal protein L47)
- MSH3 (mutS homolog 3)
- MYLK (myosin light chain kinase)
- NBPF11 (NBPF member 11)
- NBPF14 (NBPF member 14)
- NIN (ninein)
- NPL (N-acetylneuraminate pyruvate lyase)
- OR14K1 (olfactory receptor family 14 subfamily K member 1)
- PARVG (parvin gamma)
- PLOD3 (procollagen-lysine,2-oxoglutarate 5-dioxygenase 3)
- PSMA2 (proteasome 20S subunit alpha 2)
- RBM12B (RNA binding motif protein 12B)
- RNASE7 (ribonuclease A family member 7)
- RUMY4 (RUMY family member 4)
- SGK1 (serum/glucocorticoid regulated kinase 1)
- SLC7A5P2 (solute carrier family 7 member 5 pseudogene 2)
- SRSF2 (serine and arginine rich splicing factor 2)
- TLR4 (toll like receptor 4)
- TMED1 (transmembrane p24 trafficking protein 1)
- TMEM14C (transmembrane protein 14C)
- TNFRSF9 (TNF receptor superfamily member 9)
- TRAF2 (TNF receptor associated factor 2)
- ZFAND3 (zinc finger AN1-type containing 3)

Gene set: CIITA
class II, major histocompatibility complex, transactivator. This gene encodes a protein with an acidic transcriptional activation domain, 4 LRRs (leucine-rich repeats) and a GTP binding domain. The protein is located in the nucleus and acts as a positive regulator of class II major histocompatibility complex gene transcription, and is referred to as the "master control factor" for the expression of these genes. The protein also binds GTP and uses GTP binding to facilitate its own transport into the nucleus. Once in the nucleus it does not bind DNA but rather uses an intrinsic acetyltransferase (AT) activity to act in a coactivator-like fashion. Mutations in this gene have been associated with bare lymphocyte syndrome type II (also known as hereditary MHC class II deficiency or HLA class II-deficient combined immunodeficiency), increased susceptibility to rheumatoid arthritis, multiple sclerosis, and possibly myocardial infarction. Several transcript variants encoding different isoforms have been found for this gene. [provided by RefSeq, Nov 2013] (NCBI Entrez Gene Database, 4261)
Link: http://www.ncbi.nlm.nih.gov/gene/4261
